COLORBLINDNESS, PARTIAL, DEUTAN SERIES
Homo sapiens, Enrichr library DisGeNET

Set type: genes associated with a disease
Resource: https://www.disgenet.org

Genes (34):
- ACE (angiotensin I converting enzyme)
- ANXA6 (annexin A6)
- APOE (apolipoprotein E)
- C9orf72 (C9orf72-SMCR8 complex subunit)
- CCR5 (C-C motif chemokine receptor 5)
- COX8A (cytochrome c oxidase subunit 8A)
- CTLA4 (cytotoxic T-lymphocyte associated protein 4)
- CXCR4 (C-X-C motif chemokine receptor 4)
- G6PD (glucose-6-phosphate dehydrogenase)
- GOLGB1 (golgin B1)
- HLA-DPB1 (major histocompatibility complex, class II, DP beta 1)
- HLA-DQB1 (major histocompatibility complex, class II, DQ beta 1)
- HLA-DRB1 (major histocompatibility complex, class II, DR beta 1)
- IL2 (interleukin 2)
- LMOD1 (leiomodin 1)
- LOC107984055
- MAPT (microtubule associated protein tau)
- MOBP (myelin associated oligodendrocyte basic protein)
- MRS2 (magnesium transporter MRS2)
- MTOR (mechanistic target of rapamycin kinase)
- NOS1 (nitric oxide synthase 1)
- OPN1MW (opsin 1, medium wave sensitive)
- OPN1MW2 (opsin 1, medium wave sensitive 2)
- OPN1MW3 (opsin 1, medium wave sensitive 3)
- PLXNA4 (plexin A4)
- RBM45 (RNA binding motif protein 45)
- ROCK1 (Rho associated coiled-coil containing protein kinase 1)
- ROCK2 (Rho associated coiled-coil containing protein kinase 2)
- SPECC1 (sperm antigen with calponin homology and coiled-coil domains 1)
- TEX28 (testis expressed 28)
- TGFB1 (transforming growth factor beta 1)
- TNF (tumor necrosis factor)
- UBASH3B (ubiquitin associated and SH3 domain containing B)
- ZHX2 (zinc fingers and homeoboxes 2)
